WDR90 (Homo sapiens): relations recorded in curated interaction databases

WDR90 interacts with ANKRD40 (BioGRID) [PMID 33961781]; APEX1 (BioGRID) [PMID 28986522]; ATXN2 (BioGRID) [PMID 33961781]; CCDC14 (IntAct/BioGRID) [PMID 26496610]; CCT2 (BioGRID) [PMID 33961781]; CEP135 (IntAct/BioGRID) [PMID 26496610]; CEP43 (IntAct/BioGRID) [PMID 26496610]; CFTR (IntAct) [PMID 36012204]; CLUH (IntAct/BioGRID) [PMID 26186194, 28514442, 33961781]; CSNK1E (IntAct/BioGRID) [PMID 26496610]; CUL3 (BioGRID) [PMID 25011449]; DPP8 (IntAct/BioGRID) [PMID 26186194, 28514442, 33961781]; DYNLL1 (IntAct/BioGRID) [PMID 26496610]; FKBP5 (IntAct/BioGRID) [PMID 28514442, 33961781]; GET4 (BioGRID) [PMID 33961781]; HELZ (BioGRID) [PMID 33961781]; HSPA2 (BioGRID) [PMID 33961781]; HSPA8 (BioGRID) [PMID 33961781]; MAP1LC3B (IntAct/BioGRID) [PMID 35044719]; MAPRE1 (IntAct/BioGRID) [PMID 26496610]; MED4 (IntAct/BioGRID) [PMID 25281560]; NDC80 (BioGRID) [PMID 34079125]; NUDC (IntAct) [PMID 25036637]; OFD1 (IntAct/BioGRID) [PMID 26496610]; PASK (BioGRID) [PMID 33961781].
WDR90 interacts with PCM1 (BioGRID) [PMID 34079125]; PRAME (BioGRID) [PMID 33961781]; RBPMS (IntAct/BioGRID) [PMID 25416956]; RET (BioGRID) [PMID 34079125]; SUGT1 (BioGRID) [PMID 26186194, 33961781]; TACC3 (IntAct/BioGRID) [PMID 26496610]; THOC2 (IntAct/BioGRID) [PMID 26496610]; TMEM160 (BioGRID) [PMID 33961781]; TOP3B (BioGRID) [PMID 35748872]; TUBA1A (BioGRID) [PMID 33961781]; UBB (BioGRID) [PMID 33961781]; UXT (BioGRID) [PMID 33961781].